GO term: branching morphogenesis of a nerve
Species: Caenorhabditis elegans
Database: Gene Ontology annotations
Description: The process in which the anatomical structures of branches in a nerve are generated and organized. This term refers to an anatomical structure (nerve) not a cell (neuron).
Identifier: GO:0048755
Parent terms: is a morphogenesis of a branching structure; part of nervous system development
Aspect: biological process
Evidence codes: IMP mutant phenotype

Genes annotated directly (2):
- sam-10 (Single-stranded DNA-binding protein homolog sam-10): involved in, IMP (happens during synapse assembly; occurs in PLM; occurs in ALM) PMID:21115607
- syg-1 (Ig-like domain-containing protein;Synaptogenesis protein syg-1): involved in, IMP PMID:12628183
